rhombomere 7
Mus musculus, Alliance of Genome Resources curated wild-type expression

Identifier: EMAPA:16504
Parent terms: is a rhombomere; part of myelencephalon
Child terms with annotated genes: rhombomere 7 lateral wall (6)
Aspect: anatomical structure

Genes expressed here (39):
- Chd7 (chromodomain helicase DNA binding protein 7): (TS14, western) PMID:23319608
- Cited2 (Cbp/p300-interacting transactivator, with Glu/Asp-rich carboxy-terminal domain, 2): (TS15, knock-in reporter) PMID:15750185
- Cntn2 (contactin 2): (TS15, RNA in situ) PMID:14516669
- Crabp1 (cellular retinoic acid binding protein I): (TS14, immunohistochemistry) PMID:1842359; (TS15, RNA in situ) PMID:18538758; 1 more
- Dbx1 (developing brain homeobox 1): (TS17, RNA in situ) PMID:17026983
- Eya3 (EYA transcriptional coactivator and phosphatase 3): (TS17, RNA in situ) PMID:9006082
- Fbln1 (fibulin 1): (TS15, RNA in situ) PMID:18538758
- Gbx1 (gastrulation brain homeobox 1): (TS15, RNA in situ) PMID:14745958
- Gbx2 (gastrulation brain homeobox 2): (TS15, RNA in situ) PMID:8601031; (TS15, RNA in situ) PMID:14745958
- Hes3 (hes family bHLH transcription factor 3): (TS14, RNA in situ) PMID:9152013
- Hoxa2 (homeobox A2): (TS17, RNA in situ) PMID:12412013
- Hoxa4 (homeobox A4): (TS17, RNA in situ) PMID:9272954; (TS15, RNA in situ) PMID:8102800
- Hoxb2 (homeobox B2): (TS17, RNA in situ) PMID:36041259; (TS15, RNA in situ) PMID:2571936; 1 more
- Hoxb3 (homeobox B3): (TS14, RNA in situ) PMID:9144291; (TS17, RNA in situ) PMID:20515659; 4 more
- Hoxb4 (homeobox B4): (TS14, RNA in situ) PMID:16508307; (TS15, RNA in situ) PMID:8555112; 4 more
- Hoxd4 (homeobox D4): (TS17, RNA in situ) PMID:17026983; (TS15, RNA in situ) PMID:12242306; 3 more
- Irx2 (Iroquois homeobox 2): (TS15, RNA in situ) PMID:9486539
- Isl1 (ISL1 transcription factor, LIM/homeodomain): (TS17, immunohistochemistry) PMID:17026983; (TS17, immunohistochemistry) PMID:21219475
- Isl2 (insulin related protein 2 (islet 2)): (TS17, immunohistochemistry) PMID:17026983; (TS17, immunohistochemistry) PMID:21219475
- Kirrel2 (kirre like nephrin family adhesion molecule 2): (TS17, RNA in situ) PMID:22205279
- Lhx3 (LIM homeobox protein 3): (TS17, immunohistochemistry) PMID:18586225
- Lmo1 (LIM domain only 1): (TS16, RNA in situ) PMID:17676642; (TS15, RNA in situ) PMID:17676642; 1 more
- Mnx1 (motor neuron and pancreas homeobox 1): (TS17, immunohistochemistry) PMID:21219475
- Msx2 (msh homeobox 2): (TS15, RNA in situ) PMID:11807043; (TS15, RNA in situ) PMID:18849531
- Nkx2-2 (NK2 homeobox 2): (TS17, immunohistochemistry) PMID:17026983
- Nkx6-3 (NK6 homeobox 3): (TS17, RNA in situ) PMID:18586225
- Olig2 (oligodendrocyte transcription factor 2): (TS17, RNA in situ) PMID:17026983
- Panx1 (pannexin 1): (TS17, RNA in situ) PMID:26453396
- Pax2 (paired box 2): (TS17, immunohistochemistry) PMID:17026983
- Pax6 (paired box 6): (TS15, RNA in situ) PMID:9169845
- Phox2a (paired-like homeobox 2a): (TS17, RNA in situ) PMID:7910552
- Phox2b (paired-like homeobox 2b): (TS16, RNA in situ) PMID:10395784
- Rara (retinoic acid receptor, alpha): (TS17, RNA in situ) PMID:10842077
- Rarb (retinoic acid receptor, beta): (TS17, RNA in situ) PMID:10842077
- Rbp1 (retinol binding protein 1, cellular): (TS14, RNA in situ) PMID:1849812
- Scube2 (signal peptide, CUB domain, EGF-like 2): (TS15, RNA in situ) PMID:11287194; (TS16, RNA in situ) PMID:11287194
- Smarca4 (SWI/SNF related, matrix associated, actin dependent regulator of chromatin, subfamily a, member 4): (TS14, western) PMID:23319608
- Tbx20 (T-box 20): (TS17, RNA in situ) PMID:11118890; (TS15, RNA in situ) PMID:11118890
- Zfp503 (zinc finger protein 503): (TS18, RNA in situ) PMID:21945624

Further genes annotated to more specific terms (4):
Celsr2, Lmx1b, Nkx6-1, Tlx3
